Gene set: HHUA
Species: Homo sapiens
Database: Harmonizome dataset DepMap CRISPR Gene Dependency
Link: https://depmap.org/portal/cell_line/ACH-002026
Set type: cell line
Association: gene-cell line associations by sensitivity of cell line to gene knockdown
Measurement: relative cell proliferation

Genes (284):
DNASE1L1, GPR148, RETNLB, CCDC102A, PM20D1, NXPH4, GXYLT1, LYG1, RIPK2, TPSG1, CRYGA, MARCHF8, ITPR1, FBXL5, ZFP37, IQSEC3, INPP4A, SYT6, KIDINS220, NTF4, RETSAT, SLAMF8, ARMCX6, ACSM6, ZP3,
CA4, SYT5, PRKCI, WRN, HOXA6, CPLX1, CBY3, WFDC11, DMAC2, CLDN9, CDC50A, RAET1L, KHDRBS1, TPPP, ZNF10, GML, OR14A16, PSME1, XPR1, RGCC, NHLH2, SSX1, RTN3, MAGEA11, RAMP1,
RNF39, NUCB1, DRC5, OAZ3, DNAJC22, SCGB3A2, SNX20, MAGIX, ACSL4, IKBKG, MACO1, ACR, SHISAL2A, PTOV1, RASGEF1A, CUL7, OR10K1, THAP12, NBPF3, TTC28, UCN2, KAZALD1, C1orf226, CPAP, PEX39,
CSF2, PF4, C4orf36, IL24, RAB35, GFAP, TRIR, TPRX1, SLX4, SAMD9, RAD50, FADS3, ZFR, SMC1B, RBM18, TMEM18, OR5AU1, KRTAP13-3, TRIP6, IFI27L2, PPCDC, ANTXRL, OR1M1, HSP90AB1, KGD4,
ODAD1, STEEP1, VGLL2, H2BW2, ADK, TMEM202, SLC1A5, ECH1, CIDEC, PIEZO1, EXOC3L4, TRNP1, PHF21B, OTOA, VSIG8, ALDOC, CARD8, TRMT10A, GPR31, TRPV6, KRABD5, HNF1B, APOC2, GYS1, H1-4,
EXTL1, SUFU, HECTD2, C6orf47, LMAN2L, VGF, ZFYVE19, ITPK1, UBE2T, AASDHPPT, SIX2, OR2B11, DMBX1, MDK, SOBP, FOXL2NB, SHROOM3, OSM, TGFB1I1, RFWD3, S1PR5, CBLN1, CXCR1, ZNF124, COMMD5,
PRR30, STIP1, OR8J1, GCLC, BEST4, SLC12A7, EEF1E1, SRSF12, DRC10, CYP4F2, CBLN3, STX1B, RHOXF2, TULP3, ARL2BP, MMP24, FFAR4, FAAP100, ERICH5, CCDC47, PCOLCE, NOS1AP, RAB42, MT1H, ZNF91,
HSP90AA1, ZNF680, H4C2, EXOC4, ALKBH1, GATB, UCN, TMEM198, SFTA2, FANCC, SPOCD1, TGM1, ACTL7A, ZNF587, PLTP, CXCL6, ZNF736, ADH5, BAX, LIPT2, EMILIN3, OTOL1, ZNF138, FAM161B, TMEM151B,
PIGS, JMJD8, ACTRT3, NMNAT1, DOLK, LCE1B, MYT1L, ANAPC13, PGM5, HSBP1, LY6G5B, SHF, H2AC21, NSRP1, TRNAU1AP, MRPL11, SMIM17, YIPF2, SNTA1, DBNL, PROCA1, KIAA1191, ZNF500, SLC4A1, FCRL6,
PGPEP1, HSF4, BMF, FUT4, FREY1, B3GNT3, TMPRSS11E, GALP, IGFBP1, RPIA, UXS1, FANCD2, TMEM247, HNRNPA1L2, CD2BP2, MRPS33, OR2AG1, NUBPL, HES3, REEP1, TOMM70, GIMAP6, RREB1, CCDC93, MAP4K4,
CD300C, DNAJB13, CTRB1, CEP43, LRWD1, ERCC4, FDCSP, GPR137, BLOC1S3, NPEPPS, LAGE3, H1-6, WFDC12, PRADC1, GCSH, CNKSR2, EID2B, DHODH, TOR2A, GNRH2, PFKFB1, FANCL, PPP1R3D, LOC391003, MMP28,
OR2M3, FIS1, KRTAP12-4, ITGA2B, RBL1, SLC7A5, POT1, MRRF, S100Z
